Gene list: CCR10
Species: Homo sapiens
Database: Harmonizome dataset Pathway Commons Protein-Protein Interactions
Description: chemokine (C-C motif) receptor 10. Chemokines are a group of small (approximately 8 to 14 kD), mostly basic, structurally related molecules that regulate cell trafficking of various types of leukocytes through interactions with a subset of 7-transmembrane, G protein-coupled receptors. Chemokines also play fundamental roles in the development, homeostasis, and function of the immune system, and they have effects on cells of the central nervous system as well as on endothelial cells involved in angiogenesis or angiostasis. Chemokines are divided into 2 major subfamilies, CXC and CC, based on the arrangement of the first 2 of the 4 conserved cysteine residues; the 2 cysteines are separated by a single amino acid in CXC chemokines and are adjacent in CC chemokines. CCR10 is the receptor for CCL27 (SCYA27; MIM 604833); CCR10-CCL27 interactions are involved in T cell-mediated skin inflammation (Homey et al., 2002 [PubMed 11821900]).[supplied by OMIM, Mar 2008] (NCBI Entrez Gene Database, 2826)
Link: http://www.ncbi.nlm.nih.gov/gene/2826
Set type: interacting protein
Association: protein-protein associations from low-throughput or high-throughput protein-protein interaction data
Measurement: association by data aggregation

Genes (15):
CCL19, CCL2, CCL21, CCL25, CCL27, CCL28, CCL7, CCR7, CXCL12, CXCL13, FYN, GRB2, GRK6, NCK1, PRRC2A
